# HMGA1 (mouse)

Organism: Mus musculus
Source: Enrichr library TRANSFAC and JASPAR PWMs
Set type: genes with a predicted binding motif of a transcription factor near the promoter
Resource: http://jaspar.genereg.net/html/DOWNLOAD/

Genes (1747):
Tas2r120, Sry, Prl7b1, Stxbp4, Morn3, Ralyl, Rnf32, Gm15114, Smr2l, Slc6a14, Gm5414, Mapk4, Fabp2, Dlg2, Bod1, Itsn1, Dipk2a, Nek3, Cby2, Flrt2, Akr1b7, Ube4a, Crp, Ppp2r5e, Slc39a10,
P3h1, Slco1a8, Cep192, Crispld2, Nol9, Slc44a1, Jade1, St8sia4, Spaca7b, Gjc1, Or8g35, Asb13, Ncstn, Slc36a1, Mmd, Colec12, Or2d3, Ptprc, Sis, Crct1, Or8b3, Ccl27b, Frrs1, Gng5, Prim1,
Ireb2, Rpl24, Wdr36, Vmn2r37, Dus4l, Adam25, G6pc2, Serpinb3c, Gzmf, S100a7l2, Ifnar1, NANOGPD, AW209491, Actr5, Dennd2c, Vmn1r188, Pisd, Sobp, Tmem9, Vamp1, Ildr2, Or6c75, Mcm9, Zfp945, Tnfrsf19,
Vmn2r15, Or2ak7, Chchd3, Pdgfc, Nuggc, Psmc1, Zfp352, Ang4, Usp45, Depdc1a, Cbr4, Vmn1r232, Pmaip1, Kif11, Ppbp, Or52ab4, Vmn1r222, Elf2, Zfp42, Itch, Ranbp10, Eif2ak4, Rhag, Arhgap5, Pum1,
Gm16387, Rab27b, Col27a1, Abca9, Mllt3, Avil, Gm13271, Or7a38, Taf1, Tmem163, Cst6, Dhfr, Smpd1, Vmn1r69, Or4c15b, Tmcc3, Klra7, Mcm5, Rad51ap1, Vmn1r175, Nox4, Naa11, Tpsg1, Oma1, Abcc6,
Tas2r118, Or4c10b, Nxn, Tigit, Or10q1b, Snrnp48, Slc16a11, Prickle3, Card11, Axl, Gtf3c1, Atf4, Rbbp5, Cnih1, Treh, Akr1b1, Gm5617, Pate2, Ash2l, Vmn1r64, Txndc2, Or13a20, BC094916, Irf9, Rbsn,
Mrpl14, Htr1a, Tfb2m, Prom1, Mical1, Polr2m, Or12e8, 4930519F16Rik, Fam98a, Il21r, BC029214, Ptprr, RAB1, Ccdc74a, Prom2, Vangl2, Sntg1, Nup88, Or4c113, Nat2, Casp3, Rc3h2, Ccdc6, Cyp4f14, Amer1,
Phactr2, Ormdl2, Klrc2, Mturn, Klra3, Atp6v0a4, Slc4a11, Dynlt5, Rerg, Gm8369, G6pc3, Ott, Vmn2r69, Tas2r134, Rab26, Vmn1r114, Mapre2, Krt19, Brcc3, Gm7073, Fgf13, Far2, Or10ak11, Or2aj5, Zfp169,
Smc6, Gdpd5, Or5b104, Or10ak7, Apol11b, Vmn1r42, Ccn4, Atp6v0a1, Tmt1a, Vmn1r89, Gbp3, Tcta, Ccdc181, Rela, Or52n4, Ndc80, Galntl5, Hadh, Or10g1, Rasl10b, Rin3, Cemip2, Defa17, Cst11, Tyw1,
H2al1j, Lep, Pitpnb, Dpp6, Nxf7, Tfe3, Rapgef4, Ipp, Or7g29, Sec61a1, Nat8f2, Ttll3, Pramel4, Spag9, Slc1a4, Eif3k, Zc3h15, Or4c116, Prkcz, Aox3, Hnf4g, Vmn1r61, Patj, Gng12, Kcna7,
Myf6, Ccno, Atp1b1, Fndc3c1, Vamp3, Sos1, Spryd7, Spry2, LOC100502953, Or5m8, Or2t44, Xpnpep3, Prr15, Or4p19, Glt8d1, Nr4a2, Tbck, Gzmm, Gfm2, Dctn3, Dhx38, Hdgfl2, Noxa1, Kif13a, Igf2,
Pou2f3, F3, Slfn2, Klra9, Vmn1r77, Iqschfp, Rap2b, Ggps1, Mbnl3, Rfpl4, Slc71a2, Katnb1, Rhox4d, Cnbd2, Apool, Clcn4, Cimip5, Mysm1, Ywhag, Atg12, Hcar2, Prl7d1, Or4c12, Zfp52, Mzt2,
Rsph3b, Adamts8, Pkia, Actc1, Sema3a, Tpo, Zfp987, Pcdhga6, Trpc4, Vmn2r47, Plac9, Cox20, Ttyh3, Dhrs7, Or5o1, Llph, Rbmxl2, Cyp2g1, Cldn1, Or52a24, Or5aq1b, Pabpc4l, Ccdc182, Znf41-ps, Or11i1,
Lpar3, Tdpoz2, Il6, Acap3, Prl2c5, Ugt1a5, C1ql3, Ugt2a1, Map4k1, Rnls, Adgrv1, Gpa33, Ddx10, Zfand4, Sync, Frem1, Slc38a12, Atg14, Catsper1, Stk40, Pdia5, Zfp114, Ctsd, Cldn22, Sprr2h,
Myh4, Rbbp4, Uty, Slc6a17, Or52z1, H2al1a, Fshr, Smarcd2, Defb1, Mix23, Or2h1, Gm15455, Tecpr2, Rpgrip1l, Fam199x, Or9g4, Sox18, Ap3m2, Tdrp, Or51f2, Pafah1b2, Vmn2r67, Echdc3, Arid3b, Slco1a1,
Mlf1, Oxt, Tas2r137, Thsd4, Wscd2, H2ac22, Ppp1r36, Fndc7, Col9a1, Asic3, Rhox4b, Gpr85, Bcor, Zfp984, Esrra, Or52m1, Atp23, Ppp1r12b, Glra2, Fbln1, Setbp1, Pde4dip, Tgif1, Plcl2, Vmn1r83,
Tas2r102, Pak3, Stx3, Kcng3, Mid1, Atp5me, Pole2, Angptl6, Tram2, S100a9, Elovl1, Zbtb20, Dtx2, Strip1, Rpl10, Tmem231, Dnmbp, Bub3, Scn1a, Or8g18, Muc5ac, Gadd45b, Iqcm, Ajm1, Ralgps1,
Mindy3, Mdh1b, Aloxe3, Rhox4e, Lhfpl7, Gm10662, Crisp4, C1s2, Or4c122, Ccl27al, Cyp4f15, Tnfaip8l3, Vmn2r50, Tas2r105, LOC100504608, Pdxdc1, Or8w1, Bin1, Tmprss11e, Gabarapl1, Vmn1r196, Vmn1r76, Mlst8, Vmn1r176, Cggbp1,
Gstt3, Shroom3, Traf6, Fbxl4, Tomm20, Fbxw7, Tbp, Tns4, Dhodh, Tada2b, Lca5l, Hcls1, Plk4, Pts, Ctrc, Cd300ld3, Zfp873, Vsig1, Or14a258, Tle1, Nkx2-2, Esr2, Tmem184c, Slco1a4, Gas7,
Stx1a, Pex7, Alg6, Timm10, Slc12a6, Gpm6b, Adam21, Snrpc, Crb1, Kank1, Or51f5, Gbe1, Kat14, Or2b6, Slc30a2, Bscl2, Vmn1r14, Ppcdc, Or8b35, Otulinl, Map4k5, Cfap44, Srfbp1, Agt, Fa2h,
2610318N02Rik, Mgst2, Tnfsf8, Vmn2r49, P3h2, Klra6, Gck, Or1j1, Defa3, Cd300ld4, Fn3k, Aida, Vmn1r170, Kif16b, Tspyl4, Clec5a, Slc2a5, Plekhf2, Srsf11, Or4k51, Gtf2i, Bcl9, Skp2, Fstl5, Ppp1r35,
Vmn2r107, Atoh7, Or52z13, Cenpa, Zng1, Eef1akmt2, Vps50, Zfp219, Gnb5, Chst15, Rbm6, Dusp1, Spint4, Neto1, Or5d46, Dmkn, Hfe, Or8b55, Zfp760, Krtap12-1, Gm5622, Tmprss9, Slc5a1, Krtap19-5, Erlec1,
Or6c202, Or7g27, Cyp39a1, G3bp2, Mccc2, Ap4b1, Atad1, Dnah7b, Svs6, Gm15080, Ifna5, Sptbn4, Srrt, Or8g19, Vmn2r84, Prl2c2, Asb17, Vmn2r51, Ptprh, M1ap, Aopep, Taf11, Vmn2r20, Nell2, Ccdc71l,
Ffar3, Ddi1, Defa6, Ints10, Ccdc54, Tnnt2, Mak, Dhx36, Kpna6, Fndc3b, Vmn2r17, Or4k1, Or4c124, Dctn4, Glyr1, Arrdc1, Tacc1, Tmem63b, Dnase2b, Pcdhb20, Col24a1, Usp49, Wipi1, Zscan4e, Or5p80,
Gdf3, Fermt3, Vmn1r258, Fars2, Igf1, Asb11, Slc5a7, Ovch2, Acyp1, Or5b108, Hgf, Plekha1, Chrm1, Wdr75, Bhlhb9, Eno3, 9330159F19Rik, Sult2a4, Zfp36l3, Kmt2a, Wdr45, Defa24, Peg3, Grm5, Bpgm,
Klhl15, Pcdha11, Tfap4, Pcnt, Prr5l, Smr3a, Rrp12, Pole4, Isoc2b, Awat2, Ddit4l, Smgc, Usp29, Foxp2, Sec62, Ntrk3, Jmy, Or52h7, Pnn, Ppan, Or4k44, Or52ae9, Eif3c, Zcchc3, Rab7,
Vmn2r101, Lrp10, Tmem273, Coq3, Or51v14, Gm4922, Fam229b, Zpbp, Ccna1, Lipc, Or8b53, Or2t6, Akt3, Rpusd2, Cchcr1, Crls1, Or8b48, Rab23, Ralgps2, Sf3a1, Il12b, Ppm1d, Spmip8, Pnliprp1, Atp5pb,
Dok2, Sephs1, Clec4a3, Rbbp7, Ces1f, Foxg1, Nox3, Ndufa9, Mrpl37, Sprr2k, F11r, Or12d15, Or6e1, Frem3, Oas1g, Lgr4, Or5m11, Uqcrc1, Trp63, Nlrp4b, Sfswap, Tbx19, Lipm, Vmn1r220, Xaf1,
Sftpd, Nwd2, Or10ag58, DUXBL, Cyp2ab1, Itm2b, Mgat4c, Letm2, Defb26, Dtx4, Lonrf2, Sema4b, Akap6, Gm10439, Scn8a, Nkx2-1, Srsf2, Mtrf1l, Tnrc6a, Or4k15c, Oxr1, BC147527, Asrgl1, Gabre, Or2t29,
Or5aq7, Prl3b1, Cd200r2, Coq2, Hoxc8, Brinp3, Mepe, Adam20, Cox7a2, Srp19, Ugt2b36, Vmn1r51, Tas2r124, Topors, Riox2, Cd36, Nrxn1, Pet100, Cmc1, Or6c219, Kif27, Enpp3, Or1ad6, 1700012A03Rik, Defa31,
Kctd6, Or6z5, Hipk2, Adgre4, Btg1c, Rpf2, Nalcn, Smn1, Kcnmb2, Cd44, Emc4, Mrps12, Rusc2, Slc22a7, Dpyd, Abca8b, Gsg1, Krtap3-1, Cd180, Pnma8b, Lhfpl4, 2210016L21Rik, Il21, Adnp2, Muc19,
Or12d16-ps1, Or8k3, Or52s1b, Ttll9, Coxfa4l3, Cts3, Or1e25, Ehmt2, Or12d14-ps1, Mief1, Ftdc1, Cops2, Or1j13, Adipor1, Rgr, Taf6, Ttc5, Slc39a14, Lin52, Pim2, Fanci, Cdk12, Lins1, Zfp109, Or12e1,
Plp2, Or6b3, Ccng1, Ccdc102a, Nek11, Mterf4, Zfp37, Pglyrp2, Vmn1r-ps103, Lima1, Apba2, Fam219b, Vmn1r213, Gas2l3, 4930449I24Rik, Lyrm4, Or5b95, Acvr1, Slc6a15, Slc35d1, Ccr1l1, Asic4, Zfp623, Or51f1, Ipo11,
Dmp1, Or51f1d, Map4, Dab2, 1810014F10RIK, Foxn3, Vmn1r178, Akr1e1, Gsta4, Trmt9b, Ptpro, Mex3a, Fbll1, Defa23, E2f3, Eef1g, Setd6, Sytl2, Mrgprb3, Mrgprx2, Atg5, Tex9, Snca, Vmn1r11, Dnmt1,
Tirap, Armcx1, Sult3a1, Rhox4f, Or10ak12, Pdk2, Efnb1, Pop7, Tas2r122, Or8b12i, Rgs4, Rbmx, Ercc5, Colq, Dnajc19, Zfp948, Spryd3, Nmd3, Rapgef5, Psip1, Zfp97, Ppp2r5a, Tpgs2, Or14j8, Or8b51,
Nefl, Tbc1d8b, Slc39a12, Gstm1, Lmo3, Asf1b, Tas2r139, Anks1, Krt78, Gm15085, Gdf7, Pth2r, Gfi1b, Eepd1, Vmn2r30, Cfap43, Prickle2, Serpinb7, Or14j5, Ces1d, Wrnip1, 1700013D24Rik, Iqcj, Usp44, Vmn2r86,
Rhox13, Lmntd1, Snx8, Spink13, Rft1, Bex6, Ces2c, Dytn, Olfml1, Fxyd7, Zfp157, Lrrc37, Batf2, AAdacl4fm3, Bcap29, Slc8a3, Pcdh8, Cpxm2, Eno4, Diras2, Heatr1, Lypd8l, Pcdh19, Rasl12, Cds2,
Pskh1, Il24, Vmn2r66, Nos2, Arhgef2, BC017643, Dnm3, Evx2, AB056442, Proser1, Sinhcaf, Vmn2r71, Slc2a12, Anp32e, Ddi2, Or6b13, Jund, Pias3, Kcnh4, Prxl2c, Creb1, Or4x6, Tas2r119, Tenm4, Nfyc,
2900092C05Rik, Taf9b, Anxa7, Gucy2c, Or4c112, Adam34, Lpin3, Ifit1bl1, Rtraf, Clxn, Rasgrf2, Npdc1, Fbxo48, Or4c110, Golga1, Zfyve16, Gm15127, Cst13, Vsnl1, Lce1m, Krtap9-20, Skint10, Uchl3, Lekr1, Vmn2r22,
Zscan4b, Vash2, Vmn1r247, Pex3, Xrcc6, Gpr12, Fxyd1, Lars1, Manea, Arln, Cttnbp2, Bag1, Ska2, Rlbp1, Styxl2, Dph7, Nvl, Or5af2, Cngb3, Lmo4, Sod2, Slc25a5, Atox1, Or4f53, Rhox4g,
Phldb3, Mphosph10, Slc25a27, Zfp946, Cpne4, Or10x4, Gpatch3, Vmn2r68, Krt12, Cept1, Vmn2r43, Saa4, Or5p60, Sh2d2a, Actn1, Adam5, Gm1993, Or52u1, Morn5, Srsf3, Lrfn2, Svep1, Ing4, Rsph14, Golga5,
Zxdc, Uroc1, Vmn2r8, Fbrsl1, Huwe1, Rhox4c, Cyp2c55, Or5t16, Htr2b, Nrcam, Cysltr2, Ablim1, Slc24a3, Mbnl2, Prkg1, Pde1c, Snrpa, Mcmdc2, BC031781, Crem, Stk25, Dennd4a, Tmem196, Or11g26, Sumf2,
Orc6, Ccnb3, Kcna5, Ptpn13, Kir3dl2, Prl2c3, Lelp1, Krtap11-1, Tmcc2, Tbx4, Rex1bd, Phb2, Spin2c, Tas2r135, Uhmk1, Krt6b, Zik1, Kynu, Zfp518a, Tut4, 1700123K08Rik, Camta2, Skic8, Smim3, Pcsk5,
Itga10, Spta1, Ipmk, Or5b102, Asgr1, Atcay, Tpk1, Or10al5, Nhlrc3, Cyp2c70, Cerkl, Exoc4, Snurf, Skint11, Ip6k1, Cyp4f37, Pheta1, Esm1, Or11n2, Or5b112, Cldn10, Ptprj, Or9i14, Kera, Spag11a,
Frmd5, S100b, Ntng1, Ttc4, Igsf11, Defa25, Amn1, Abhd4, Pigc, Epb41l2, Naa50, Gabbr2, Ptgs1, Gpr156, Ccpg1, Elmod3, Iqcb1, Slc22a5, Vmn2r18, Or4e5, Hmox2, Gm13043, Vmn2r42, Etfdh, Or4a76,
Chp2, Dysf, Atf7ip, Ankrd17, Or51a39, Kcnu1, Zfp40, Atg7, Amer3, Ercc1, Vmn2r21, Malsu1, Pld3, Dlgap1, Tmem106a, Cst7, Nemp2, Sarnp, Pla2g12b, Hexim1, Mtm1, Or5p6, Mpi, Arhgef11, Mynn,
Gm5797, Mycl, Plxna4, Pdcd6, BC051665, Prpf4b, Or5p5, Pde4d, Cnst, Wfdc15a, G2e3, Tbc1d31, Pex11b, Snrpn, Cd200r3, Or8k24, Vmn2r87, Trip4, Prl8a1, Pou2f2, Irag1, Bms1, Tdpoz3, M6pr, Fasn,
Stk10, Zfp108, Or4c120, Pik3ca, Psd3, Cylc1, Defa30, Twf2, Gm15097, Mx1, Rbm31y, Or10ak13, Zbtb33, Ggta1, Il1rap, Dlg5, Sft2d3, Lingo2, Ift70b, Krr1, Ppp2r2b, Adad2, Cenpi, Zfp534, Or2at1,
Mb21d2, Gm12886, LOC100009614, Nr5a1, Scn4b, Dhx32, Ten1, Zfp281, Ahsg, Tmt1b, Tbc1d2, Htr2a, Il33, Srpx2, Dgke, Doc2b, Gm5458, Trib1, Stc1, Vmn2r48, Phka1, Dnajb14, Fem1c, Bmal2, Tuba1b,
Yars2, Slc72a1, Resf1, Nxph2, Grip1, Dtnb, Kbtbd7, Fthl17a, Ptpn18, Bmpr1a, Qpct, Ep400, Krtap9-3, Il3ra, Bltp2, Lrguk, Klri2, Slc25a46, Scai, Man1c1, Derl2, Fscb, Hyal6, Gstm4, Epb41l4a,
Vav3, Gypa, Sil1, Il36rn, Smim10l1, Ifna2, Klra23, Fmnl2, Spin1, Lrp6, Samd3, Cdc26, Tmem59, Tmem256, Zfp12, Fancl, Cdr2, Laptm4b, Vmn2r115, Gtsf1l, Or52n2, Exoc3, Krt18, Gtf2h4, Clic6,
Reg1, IL1F9, Dut, Jmjd4, Gm7168, Or5be3, Zc3h8, Ccl27a, Ccdc51, Angptl1, Or8b50, Lgals8, Trpc5, Bend4, Irs4, Prr23a1, 1700018B08Rik, Fip1l1, Or12e10, Gnb2, Ipo5, Vmn1r244, Sspo, Cnnm3, Coxfa4,
Or2ak4, Tcim, Vmn1r203, Dlgap4, Mterf1a, Sfr1, Pld5, Gpr75, Radil, Sec31a, Tssk4, Becn1, Ltbp1, Taar8a, Gsta1, Zfp51, Or5h19, Prkd1, Gzme, Tmt1a3, Csnk1g1, Btbd8, Gpalpp1, Ankib1, Selenbp2,
Prl7c1, Gm1587, Defb18, Psmd12, C1s1, Nsf, Slc38a10, Mbtps1, Rasa1, Zscan4c, Or4c114, Hormad2, Gpr183, Or4c111, Galnt2, Tbc1d14, Zfp467, Or8g26, Zfp273, Mtdh, Pan3, Usf1, Pet117, Arsk, Or8k16,
Zbtb6, Etnk1, Casz1, Fads1, Defa28, Ccr5, Ddr1, Zfp36, Zfp954, Havcr1, Galr2, Tas2r106, Cnot12, Tpbg, Ttc8, Rmi2, Ift20, Sult1d1, Fam161b, Pcnp, Or14a257, Mblac2, C2cd4a, Uckl1, Mutyh,
Adgrf5, Ttc34, Tcf25, Fnbp1, Aldh1l2, Fech, Defb41, Tm9sf4, Cct2, Calcrl, Or2y1c, Ppp1r3c, Acp2, ODZ2, Oxct1, Tpm4, Izumo1, Or5k14, Slc22a21, Liat1, Fbxo27, Edrf1, Olfr197, Col3a1, Tnfrsf9,
Abcc10, Eci2, Sema5a, Eif4g3, Zfp61, Lrba, Itsn2, Spata16, Pdha1, Cfap57, Gm381, Med26, Or1i2, P2ry10b, Sbds, Or2t46, Map9, Or5h26, Or10w1, Crtac1, Zfp985, Sohlh2, Ugt2b37, AB099516, Myl4,
Fabp6, Igfn1, Cfap20, Kbtbd12, Slc2a10, Grpr, Or5w1, Tgtp2, Izumo4, Or6k14, Vmn2r72, Ttf2, Ppfibp1, Gzmd, Gria2, Hp, Tmem74, Gm5082, Trim68, Or2a51, Bnip1, Lgals3, Il17re, Or7g20, Gpr158,
Dtd1, Or52ae7, Prrc2b, Or12e7, Or51ac3, Tnp1, Il1rl1, Rex2, Tas2r110, Cd27, Hcn3, Tas2r114, Fabp4, Rnf183, Gnl3l, 2310002L09Rik, Gimap1, Slitrk5, Glrb, Fundc2, Mpped2, Itpkb, Pcolce2, Borcs6, Ankar,
Or51l4, Dsc3, Mcee, Mttp, Or8k53, Krt25, Lrch1, Plekha6, Gpt2, Man1b1, Vmn1r199, Fbxw2, Ms4a1, Wdr73, Dnm1, Tas2r121, Edem3, Chrna1, Lilrb4b, Oser1, Col25a1, Nol10, Cd300ld5, Or8g4, Sirpd,
Pigb, Brs3, Akap19, Slf1, Pmp2, Ghr, Bend3, Optn, Hikeshi, Tspan13, Vmn1r93, Tmem177, Spag16, Impact, Or5t15, Or4a80, 4930558K02Rik, Mup3, Snx7, Sfxn4, Tmt1a2, Nup35, H2AFB1, Fpr-rs3, Uba2,
Krtap26-1, Sgcz, Or13c25, Ifna11, Cyrib, Hoxb3, Dio1, Fzd1, Grk6, Cercam, Mideas, Or3a1b, Mrnip, Ptk2b, Zfp72, Or4k6, Clrn1, Clcn3, Atp2b4, Magel2, H3f3b, Or9k2b, Col10a1, Cstpp1, Xab2,
Naa10, Lrrtm3, Tas2r138, Vmn1r219, Atp1b4, Anp32b, Trpm7, Trpv4, Zfp353-ps, Mrtfa, Tnnt3, Oxsm, Atxn7l1, Imp4, Dram1, Cops8, Lrp1b, Rsbn1l, Cep85, Pign, Zfp600, Rnpc3, Foxd3, Selenbp1, Rab33a,
Ccnt1, Myo19, Sdccag8, H2-M1, Nanog, Ankrd68, Parp8, Rragb, Unkl, Rffl, Acp5, Aldh3a1, Cdx4, Cdipt, Snx10, Racgap1, Or4a71, Mta3, Sort1, Gabrb1, Ssxb15, Rasa2, Or4c107, Csf1r, Slc30a1,
Marchf10, Crispld1, Cep162, Ppp2r3d, Psmb6, Appbp2, Wfdc5, Ublcp1, Klra4, Cxxc4, Or8k37, Hsd17b6, Baz1a, Asap2, Cpa1, Stfa2l1, Trappc9, Prkca, Pdhx, Vmn1r20, Dlc1, Bptf, Prdm15, Foxp1, Mtfp1,
Liph, C9, Msantd4, Npepps, Rps6kb2, Pcmt1, BC067068, Ei24, Chodl, Zfpm2, Kif15, Znrf1, Ddo, H3f3a, Nr0b2, Vmn1r254, Pcdhb5, Rtn4, Kpna7, Kif21a, Mgat3, Zfp652, Eprs1, Usp14, Nktr,
Slc13a5, Lancl1, Cenpu, Tcf19, Zscan4d, Cenpk, Tas2r104, Rhox4a, Slitrk6, Gm382, Tmem236, Uap1, Or5p68, Or10a4, Rab9b, Or4c125, Klre1, Bcl10, Mrgpra4, G3bp1, Fcamr, Or7g22, Or5l13, Krtap21-1, Cast,
Cstad, Tmem131l, Sdhc, Or4k36, Scaf8, Ercc6l2, Ripor2, Rnf125, Hdgfl3, Myh8, Lin28b, Adam2, Or51g1, Asb4, Or8g23, Zfp11, Gucy1b2, Nat8f4, Zfp658, Samd4, Asb7, Prelid3b, Stk38l, Ccdc127, Rdh14,
5530400C23Rik, Mtf2, Or4c15, Itih3, Zp3r, Erg28, Prpf38a, LOC100041256, Lrrc10b, Zfp708, Pgap4, Arl6ip4, Sugct, Kdm3a, Scgb3a2, Krtap6-1, Or4f7, Ndp, Gbf1, Pyroxd1, Lrrc40, Nup62cl, Hoxd8, Neurod6, Mrpl11,
Zc3h12a, Cdk19, C230096C10RIK, Prss22, Nampt, Lrrc72, Or7g35, Wdr24, Sash3, Serpinb5, Sval1, Cyp2j6, Tcf4, Mapre1, Stat6, Galnt1, Or5d20, Defa27, Ppp1r1c, Or5ak23, Nr1i3, Tmprss11b
